# 17409432-Table1a

Organism: Homo sapiens
Source: Harmonizome dataset GeneSigDB Published Gene Signatures
Set type: PubMedID
Association: gene-PubMedID associations by PubMedID of publication reporting gene signature
Measurement: association by data aggregation

Genes (74):
ABCD3, ABCE1, ARF4, ATP5F1C, ATP5ME, BABAM2, CA12, CALM1, CCT6A, CLDN3, CLTA, CLTB, CYCS, DYNLL1, EIF4A1, ELOB, GJA1, GM2A, GNG10, GNPAT, GTF2A2, H4C15, HAT1, HNRNPA1, HNRNPAB,
HNRNPM, IARS1, ILF2, KPNA2, LDHA, MAD2L1, MAMDC2, MARCHF6, MDH1, NACA, PA2G4, PDCD5, PLK1, POLR2L, PRDX3, PRDX4, PSMA5, PSMA7, PTGES3, PTMA, RBMX, RPL27A, RPL30, RPL35, RPL36AL,
RPS16, RPS8, RRM2, RSU1, SEC62, SMAD5, SNCA, SNRPB, SNRPE, SNRPF, SNRPG, SSB, SSBP1, SUB1, SYK, SYNPO, TMSB4X, TPI1, UBE2C, VDAC3, WRN, XRCC5, YWHAE, ZNF43

Study: PMID:17409432
Link: http://genesigdb.org/genesigdb/signaturedetail.jsp?signatureId=17409432-Table1a
